Gene list: PMC2906263__F3
Species: Homo sapiens
Database: Harmonizome dataset PFOCR Pathway Figure Associations 2024
Description: Suppression of IFN-induced Jak-STAT signaling in hepatitis C (Pathway Figure Optical Character Recognition, )
Study: PMC2906263
Link: https://pfocr.wikipathways.org/figures/PMC2906263__F3.html
Set type: pathway
Association: protein-pathway associations extracted from figures in published literature
Measurement: association by literature curation

Genes (9):
IFNAR2, IFNAR1, TYK2, IFNLR1, SOCS3, IRF9, JAK1, USP18, PRMT1
